Gene set: Alphapapillomavirus 7 E6 protein (gene: E6)
Species: Homo sapiens
Database: Enrichr library Virus-Host PPI P-HIPSTer 2020
Set type: human proteins that interact, or are predicted to interact, with a virus or viral protein
Resource: http://phipster.org/

Genes (11):
- AP2A1 (adaptor related protein complex 2 subunit alpha 1)
- ARHGEF4 (Rho guanine nucleotide exchange factor 4)
- BAG3 (BAG cochaperone 3)
- ESR1 (estrogen receptor 1)
- FN1 (fibronectin 1)
- GOPC (golgi associated PDZ and coiled-coil motif containing)
- GRB2 (growth factor receptor bound protein 2)
- SRC (SRC proto-oncogene, non-receptor tyrosine kinase)
- STAT1 (signal transducer and activator of transcription 1)
- STAT3 (signal transducer and activator of transcription 3)
- VCAM1 (vascular cell adhesion molecule 1)
